Organism: Mus musculus
Source: miEAA, GO Annotations indirect mature

microRNAs (51):
- mmu-miR-1187
- mmu-miR-1188-5p
- mmu-miR-1198-5p
- mmu-miR-124-3p
- mmu-miR-186-5p
- mmu-miR-1930-5p
- mmu-miR-1931
- mmu-miR-1950
- mmu-miR-298-5p
- mmu-miR-3058-5p
- mmu-miR-3059-5p
- mmu-miR-3065-5p
- mmu-miR-3073a-5p
- mmu-miR-323-5p
- mmu-miR-328-3p
- mmu-miR-329-3p
- mmu-miR-331-3p
- mmu-miR-342-3p
- mmu-miR-3572-3p
- mmu-miR-362-3p
- mmu-miR-433-3p
- mmu-miR-448-5p
- mmu-miR-466a-5p
- mmu-miR-466d-5p
- mmu-miR-466e-5p
- mmu-miR-466f-3p
- mmu-miR-466h-5p
- mmu-miR-466i-3p
- mmu-miR-466i-5p
- mmu-miR-466j
- mmu-miR-466k
- mmu-miR-466l-5p
- mmu-miR-466m-5p
- mmu-miR-466n-5p
- mmu-miR-466p-5p
- mmu-miR-467f
- mmu-miR-470-5p
- mmu-miR-486a-5p
- mmu-miR-486b-5p
- mmu-miR-511-3p
- mmu-miR-5113
- mmu-miR-5125
- mmu-miR-546
- mmu-miR-664-3p
- mmu-miR-669f-3p
- mmu-miR-669m-5p
- mmu-miR-693-3p
- mmu-miR-698-3p
- mmu-miR-709
- mmu-miR-712-5p
- mmu-miR-9-5p

microRNA set: pattern recognition receptor activity (GO:0038187)
